Transcription factor: TGIF2LY (TGFB induced factor homeobox 2 like Y-linked)
Species: Homo sapiens
Database: ChEA3 tissue library, heart
Content: genes co-expressed with the factor in samples of this tissue

Co-expressed genes (300):
XTBD1P2, MEP1AP4, OR5AP2, RP11-131J4.12, RP11-220H4.2, RP11-768G3.1, HNF4GP1, DEFA9P, RP11-342F21.1, SPANXN2, RP11-339D20.1, HNRNPMP2, RP11-457D20.1, RPL30P16, PSMC1P13, OR4K12P, RP11-344N17.9, AB019438.66, ABC12-47043100G14.2, ABC8-43014700C16.1, ABC9-43961700F1.1, ABHD17AP7, AC004386.3, AC005040.3, AC005042.1,
AC005176.3, AC005626.3, AC005794.1, AC006070.12, AC006133.3, AC006335.10, AC006445.1, AC006499.9, AC007064.29, AC007136.1, AC007322.3, AC007322.5, AC007967.2, AC008622.1, AC008641.1, AC008746.10, AC008984.5, AC008984.6, AC009121.1, AC009237.13, LINC03052, AC009237.6, AC009480.4, AC009491.1, AC009518.3,
AC009892.2, AC009969.1, AC010086.5, AC010141.1, AC010141.6, AC010141.8, AC010154.2, AC010518.2, AC010518.3, AC011380.1, AC012363.1, AC015818.6, AC016734.1, AC018902.1, AC019185.3, AC022210.1, AC023274.4, AC026449.1, AC037482.2, AC055866.1, AC063956.1, AC063956.2, AC069499.1, AC073130.2, AC078974.2,
AC079150.2, AC083939.1, AC087651.1, AC090955.5, AC091304.1, AC092580.2, AC092628.3, AC096649.1, AC097463.1, AC097463.2, AC098784.1, AC103563.5, AC104581.1, AC105009.1, AC106883.1, AC107399.1, AC113618.2, AC114755.2, AC114973.1, AC133104.2, AC134915.1, AC135999.2, AC136352.1, AC136616.3, AC137675.1,
AC151960.1, ADAM20P2, ADAM20P3, AE000660.21, AF196972.10, AF213884.1, AGPAT5P1, AL031601.4, AL049872.1, AL135842.1, AL138751.1, AL158839.1, AL162426.1, AL356135.1, AP000350.7, AP000350.8, AP000362.1, AP000457.2, AP000648.3, AP000705.6, AP000859.4, AP000860.2, AP000949.1, AP001506.1, AP001888.1,
AP006288.1, ARAFP2, ARL2BPP10, ATP5F1EP1, AZU1P1, B4GALNT2P1, BECN1P2, BMP6P1, BPY2, BPY2B, BPY2C, BRK1P2, BTBD7P2, BTG4P1, C2orf69P3, C2orf69P4, CCND3P2, CDY11P, CDY12P, CDY13P, CDY15P, CDY17P, CDY1B, CDY20P, CDY2B,
CDY8P, CEND1P1, CFTRP2, CH17-184J24.2, CH17-184J24.3, CH17-184J24.4, CH17-184J24.5, CH17-220P3.1, CH17-220P3.2, CH17-220P3.3, CH17-223I5.10, CH17-223I5.7, CH17-60O17.4, CH17-60O17.6, CH507-42P11.1, CHEK2P3, CHEK2P5, CIR1P3, CLUHP1, CLUHP11, COL11A2P1, COTL1P2, COX6B1P7, CR759815.1, CR847794.1,
CRIP1P1, CRYGGP, CST12P, CT45A8, CT45A9, CT476828.1, CT476828.10, CT476828.11, CT476828.12, CT476828.13, CT476828.14, CT476828.15, CT476828.16, CT476828.17, CT476828.18, CT476828.19, CT476828.2, CT476828.22, CT476828.23, CT476828.24, CT476828.25, CT476828.3, CT476828.4, CT476828.6, CT476828.7,
CT476828.8, CT476828.9, CT47A1, CTB-147N14.7, CTB-23I7.2, CTB-60E11.12, CTB-83J4.3, CTC-258N23.3, CTC-281M20.3, CTC-360J11.6, CTC-360J11.7, CTD-2020P22.1, CTD-2031P19.4, CTD-2054H24.1, CTD-2057J6.1, CTD-2132H18.5, CTD-2194M22.1, CTD-2230M5.1, CTD-2267G17.2, CTD-2272G21.3, CTD-2345H1.1, CTD-2356P16.6, CTD-2526A2.6, CTD-2526L21.2, CTD-2564P9.3,
CTD-2579N5.4, CTD-3051L14.14, CTD-3073N11.7, CTD-3216D2.4, CU104787.1, CXorf51B, CYCSP30, CYP2C59P, CYP4F36P, DEFA10P, DEFA11P, DEFB104A, DEFB104B, DEFB105B, DEFB106A, DEFB106B, DEFB108D, DEFB110, DEFB113, DEFB114, DEFB116, DEFB117, DEFB121, DEFB127, DEFB128,
DNAJC19P2, DNAJC19P3, DNM1P30, DNM1P50, DUX4L1, DUX4L12, DUX4L13, DUX4L2, DUX4L20, DUX4L21, DUX4L22, DUX4L23, DUX4L24, DUX4L29, DUX4L3, DBET, DUX4L4, DUX4L5, DUX4L6, DUX4L8, ELL2P4, FABP12P1, FABP5P13, FAM166AP10, FAM166AP5,
FAM166AP9, FAM197Y1P, FAM90A18, FAM90A19, FAM90A21P, FBP2P1, FGFR1OP2P1, FRG2GP, FRG2IP, FTHL17, FTLP13, FXNP1, GAGE12C, GAGE12D, GEMIN2P1, GNG5P1, GNG5P5, GPM6BP3, MAS1LP2, GRAMD4P1, GRAMD4P6, GS1-388B5.8, GS1-466O4.3, GS1-466O4.5, GSTA11P
